Organism: Homo sapiens
Source: Harmonizome dataset GO Cellular Component Annotations 2025
Set type: cellular component
Association: gene-cellular component associations from curated gene annotations
Measurement: association by literature curation

Genes (477):
GOSR1, SLC26A9, B4GALNT1, ZDHHC13, TPTE2, B4GALNT2, FTCD, SACM1L, CYTH2, UST, PAQR4, PI4K2B, VAC14, PDGFB, SLC30A5, NRAS, TMED7, RHBDF1, ST3GAL6, WSCD1, AGPAT3, ASAP1, ARFGEF2, CHST3, ATP6V0B,
PLA2G4A, CHST7, MAN1A2, GOLGA3, TVP23A, PROS1, COPG2, B3GNT5, NOTCH3, CD59, IFT20, LYSMD3, B3GNT4, STEAP2, C1GALT1, HS2ST1, ARCN1, ATG9B, HLA-C, IFT27, GALNT3, ACBD3, CHST15, RAB36, HPD,
WIPI1, CLN3, LMAN1, HS6ST1, ZDHHC17, TMED9, USO1, HFE, ST3GAL3, HLA-DQA2, AP1S1, GALNT10, A4GNT, GLIPR2, CHST9, CHST1, B3GNT3, NCAM1, GOLGB1, VAPA, SLC30A8, COPZ2, MGAT4A, ST6GALNAC6, B3GALT5,
HLA-E, PI4KB, MBTPS2, TEX261, CUX1, ZDHHC2, FUT4, MAPK8IP3, PGAP2, COPE, NOTCH4, ATP6V1F, COG2, SLC33A1, PCSK4, UNC50, GALNT5, TVP23C-CDRT4, FUT2, GNAI3, GALNT1, GBP2, ENTPD4, HS3ST5, ICA1,
ABCA12, SYS1, RGPD1, RAB11FIP3, LMAN2, HS3ST3B1, ABCA6, RAB33B, COG4, FKTN, ST6GAL1, CYTH4, ATP6V0A2, FUT9, PDGFD, GALNT14, POMGNT1, GOLIM4, GLG1, LARGE1, B4GALT1, HS3ST3A1, ERGIC1, B3GAT2, ST6GALNAC2,
B3GALT6, RAB39A, AP1G2, TBC1D20, GBP5, RER1, LARGE2, ZDHHC9, SORL1, FURIN, PGAP4, LALBA, FUT1, RAB1A, ZDHHC15, EXT1, MANEA, SLC35A3, YKT6, B3GALT2, FUT8, SLC35B2, COG6, HLA-DQA1, SCAMP5,
APH1A, UNC93B1, PTGES2, ZDHHC12, TLR3, ACER3, FUT6, SPRING1, HLA-G, RTN1, SREBF2, EXT2, GJA1, RAB30, GCNT3, CREB3L3, RNF121, CREB3L4, GPSM1, PLEKHA3, HS3ST6, RFFL, ST8SIA2, LFNG, RHOD,
B4GALT6, APOO, MOGAT2, CAV1, HS6ST2, LMAN1L, CHST11, TVP23B, AP1M1, QSOX1, COG5, GORASP2, UGCG, B4GAT1, ARRB1, GALNT11, PIKFYVE, ST8SIA3, CHST12, MARCHF2, BSG, FAIM2, GORASP1, HLA-DRB5, CHST13,
PKD1, NDST2, RNF125, COG1, GOLGA7, SLC35B3, FUT7, GALNT6, PSENEN, B3GNT6, VPS45, TMED3, B3GAT1, ST3GAL4, YIF1A, ABO, RAB41, SURF4, YIF1B, TRIP11, ERGIC3, ATP6AP1, SCAP, ARF4, MAN2A1,
PDGFC, TPST1, SLC2A1, TMED2, WHAMM, PI4K2A, EBAG9, C6orf89, COPB2, GALNT12, IL17RD, RAB2A, PDGFA, APH1B, COG7, UXS1, NOTCH1, HLA-A, TAPBP, ARMH3, ST8SIA1, SLC35A4, HID1, FUT3, NAA60,
ZDHHC11, EEF1AKMT4-ECE2, CHST6, RAB1B, TMEM115, GABARAPL2, ARFGAP1, AP1S2, PMEPA1, WLS, SAMD8, ATP6AP2, SLC35A5, AP1M2, GALNT18, SLC35A2, ZDHHC21, HLA-DRB4, STX16, C1GALT1C1, SGMS1, COPG1, PYCARD, RAB6A, CDC42,
GAL3ST1, PAQR3, MBTPS1, PLD3, ST6GAL2, HRAS, MAN1A1, TMED10, B4GALT3, RAB8A, GNPTAB, ST3GAL2, CHST5, AP1S3, TNFRSF1A, ATG9A, MGAT5, B4GALT2, NDST1, CSGALNACT1, IRGM, B3GALNT2, MALL, ARF3, HS3ST2,
CHPT1, MGAT4B, GOSR2, SCARB2, WSCD2, CD74, B2M, SH3GL2, NLRP3, FKRP, STX6, SEC22B, SLC9A8, CRACR2A, A4GALT, HLA-B, CABP1, ZDHHC5, CHORDC1, SLC35D2, CSGALNACT2, CHST10, NOTCH2, VPS13B, TLR8,
DNM2, KDELR2, AP1B1, HLA-F, ATF6B, ST3GAL5, ATP6V1H, RAB26, LMAN2L, MOGAT3, NCSTN, SNAP29, OPTN, TPST2, COG3, CCR5AS, SLC35C1, ZDHHC20, UBIAD1, HLA-DRB1, RNASEK, SLC35B4, CHSY3, ARF1, COPA,
HUWE1, STX5, ST8SIA6, INS, ACER2, NMNAT2, SCFD1, CHST2, ATP6V0C, CHSY1, ATP6V1D, SLC35B1, CFP, CD55, MYMK, DOP1B, MMD2, B4GALT5, OSBP, B3GNT7, GALNT9, B3GALT1, MGAT4C, PCSK5, ST6GALNAC5,
ZDHHC3, SLC35A1, ATP6V1A, ADAM17, ARFIP1, LOC107985101, MAN2A2, FUT5, STING1, BET1L, GALNT8, TLR7, ST3GAL1, RAB33A, ARFGEF1, GOLGA8B, B3GNT9, HLA-DRA, GBA2, FAM20C, BET1, CHST8, GCNT1, ST6GALNAC4, CHST4,
ATP2C1, RAB6B, B3GALNT1, GRINA, HYAL2, B3GNT8, MOGAT1, SYT4, GRM6, FOLR2, CHPF, HLA-DRB3, COPZ1, GFY, GOLGA2, RAB11A, BLZF1, CYTH1, RIC1, TLR9, XYLT2, POC1B-GALNT4, B4GALT7, PCSK7, B4GALT4,
SLC39A13, SGMS2, ZDHHC8, QSOX2, PITPNB, GCNT4, HLA-DPA1, B3GNT2, RNF175, AP1G1, TRIM23, CASD1, CYTH3, PLEKHA8, GALNT2, IER3IP1, SREBF1, DIPK2A, COPB1, KDELR3, XYLT1, ST6GALNAC1, RAB2B, ST8SIA5, GOLPH3L,
SLC9A7, KDELR1, COG8, B3GALT4, GALNT15, ST6GALNAC3, TMBIM1, ATF6, ATP7B, HACE1, MAN1C1, ZDHHC19, CHST14, FIG4, DSE, VTI1A, NANOS3, LDLRAD4, DSEL, CHPF2, ATP2C2, NOSIP, ST8SIA4, HLA-DQB2, VAMP4,
B3GAT3, ZDHHC7

Set: Golgi membrane
The lipid bilayer surrounding any of the compartments of the Golgi apparatus. (Gene Ontology, GO_0000139)
Link: http://amigo.geneontology.org/amigo/term/GO:0000139
